Relations of Homo sapiens TMEM80 in curated interaction databases, through Pathway Commons

TMEM80 interacts with ADGRE2 (IntAct/BioGRID) [PMID 32296183]; AGTR1 (IntAct/BioGRID) [PMID 28298427]; AIG1 (IntAct/BioGRID) [PMID 32296183]; AQP1 (IntAct/BioGRID) [PMID 32296183]; ARL6IP6 (IntAct/BioGRID) [PMID 32296183]; BET1 (IntAct/BioGRID) [PMID 32296183]; BIK (IntAct/BioGRID) [PMID 32296183]; C11orf24 (IntAct/BioGRID) [PMID 32296183]; C14orf180 (IntAct/BioGRID) [PMID 32296183]; C3orf52 (IntAct/BioGRID) [PMID 32296183]; C5orf46 (IntAct/BioGRID) [PMID 32296183]; CCDC167 (IntAct/BioGRID) [PMID 32296183]; CD63 (IntAct/BioGRID) [PMID 32296183]; CLDN11 (IntAct/BioGRID) [PMID 32296183]; CLDN19 (IntAct/BioGRID) [PMID 32296183]; CLDN8 (IntAct/BioGRID) [PMID 32296183]; CLDND2 (IntAct/BioGRID) [PMID 32296183]; CLEC2D (IntAct/BioGRID) [PMID 32296183]; CMTM5 (IntAct/BioGRID) [PMID 32296183]; CNIH3 (IntAct/BioGRID) [PMID 32296183]; COL4A5 (IntAct/BioGRID) [PMID 32296183]; CXCR2 (IntAct/BioGRID) [PMID 32296183]; CYBC1 (IntAct/BioGRID) [PMID 32296183]; DOLK (IntAct/BioGRID) [PMID 32296183]; EMD (IntAct/BioGRID) [PMID 32296183].
TMEM80 interacts with ERMP1 (IntAct/BioGRID) [PMID 32296183]; FAM20B (IntAct/BioGRID) [PMID 32296183]; FAM3C (IntAct/BioGRID) [PMID 32296183]; FKBP8 (IntAct/BioGRID) [PMID 32296183]; FXYD3 (IntAct/BioGRID) [PMID 32296183]; GPR37L1 (IntAct/BioGRID) [PMID 32296183]; IER3IP1 (IntAct/BioGRID) [PMID 32296183]; LAT (IntAct/BioGRID) [PMID 32296183]; LSMEM1 (IntAct/BioGRID) [PMID 32296183]; MALL (IntAct/BioGRID) [PMID 32296183]; MRAP2 (IntAct/BioGRID) [PMID 32296183]; NKG7 (IntAct/BioGRID) [PMID 32296183]; PMP22 (IntAct) [PMID 32296183]; PRB1 (BioGRID) [PMID 32296183]; PTPN9 (IntAct/BioGRID) [PMID 32296183]; PTPRN (IntAct/BioGRID) [PMID 32296183]; RECQL4 (BioGRID) [PMID 29229926]; RNF123 (BioGRID) [PMID 29676528]; RPRM (IntAct/BioGRID) [PMID 32296183]; SERP2 (IntAct/BioGRID) [PMID 32296183]; SLC30A8 (IntAct/BioGRID) [PMID 32296183]; SLC66A2 (IntAct/BioGRID) [PMID 32296183]; SMAGP (IntAct/BioGRID) [PMID 32296183]; SMCO4 (IntAct/BioGRID) [PMID 32296183]; STATH (IntAct/BioGRID) [PMID 32296183].
TMEM80 interacts with STX7 (IntAct/BioGRID) [PMID 32296183]; SYNGR1 (IntAct/BioGRID) [PMID 32296183]; TLCD1 (IntAct/BioGRID) [PMID 32296183]; TMEM100 (IntAct/BioGRID) [PMID 32296183]; TMEM107 (IntAct/BioGRID) [PMID 32296183]; TMEM109 (IntAct/BioGRID) [PMID 32296183]; TMEM120B (IntAct/BioGRID) [PMID 32296183]; TMEM128 (IntAct/BioGRID) [PMID 32296183]; TMEM14A (IntAct/BioGRID) [PMID 32296183]; TMEM243 (IntAct/BioGRID) [PMID 32296183]; TMEM65 (IntAct/BioGRID) [PMID 32296183]; TNFRSF10C (IntAct/BioGRID) [PMID 32296183]; TRARG1 (BioGRID) [PMID 32296183]; TSPAN1 (IntAct/BioGRID) [PMID 32296183]; TSPO2 (IntAct/BioGRID) [PMID 32296183]; TVP23B (IntAct/BioGRID) [PMID 32296183]; VKORC1L1 (IntAct/BioGRID) [PMID 32296183]; WNT4 (IntAct/BioGRID) [PMID 27107012].